heterochromatin
Danio rerio, Gene Ontology annotations

A compact and highly condensed form of chromatin that is refractory to transcription.

Identifier: GO:0000792
Synonyms: transcriptionally inactive chromatin; transcriptionally silent chromatin
Parent terms: is a chromatin
Child terms with annotated genes: pericentric heterochromatin (5); rDNA heterochromatin (1)
Aspect: cellular component
Evidence codes: IBA biological aspect of ancestor; IEA electronic annotation; ISS sequence or structural similarity

Genes annotated directly (5):
- sirt2 (sirtuin 2 (silent mating type information regulation 2, homolog) 2 (S. cerevisiae)): located in, ISS
- suv39h1a (SUV39H1 histone lysine methyltransferase a): is active in, ISS
- tasorb (transcription activation suppressor b): is active in, IBA
- uhrf1 (ubiquitin-like with PHD and ring finger domains 1): located in, ISS
- wdr76 (WD repeat domain 76): is active in, IBA

Genes annotated directly: located in, IEA (9):
bend3 cbx1a cbx3a cbx3b cbx5 sall1a sall1b sall3a sall3b

Further genes annotated to more specific terms (3):
atrx, lrwd1, baz2a
